# glycine-tRNA ligase activity

Organism: Gallus gallus
Source: Gene Ontology annotations
Aspect: molecular function
Evidence codes: IBA biological aspect of ancestor; IEA electronic annotation

Catalysis of the reaction: ATP + glycine + tRNA(Gly) = AMP + diphosphate + glycyl-tRNA(Gly).

Genes annotated directly (1):
- A0A8V1AAU9: enables, IEA; IBA

Identifier: GO:0004820
Synonyms: glycyl-tRNA synthetase activity
Parent terms: is a aminoacyl-tRNA ligase activity
